microRNA set: DCUN1D2
Species: Homo sapiens
Database: miEAA, NPInter mature

microRNAs (14):
hsa-miR-1286, hsa-miR-2909, hsa-miR-1224-3p, hsa-miR-26b-3p, hsa-miR-4287, hsa-miR-155-3p, hsa-miR-9-5p, hsa-miR-3182, hsa-miR-4273, hsa-miR-499a-3p, hsa-miR-888-3p, hsa-miR-4310, hsa-miR-568, hsa-miR-548d-3p
